Organism: Homo sapiens
Source: Harmonizome dataset TISSUES Curated Tissue Protein Expression Evidence Scores
Set type: tissue
Association: protein-tissue associations by integrating evidence from manual literature curation
Measurement: association by literature curation

Genes (28):
AKAP14 ATG9A BPIFA1 BPIFB1 DEFB103A DEFB103B DHRS9 DNAH1 DNAH10 DNAH11 DNAH3 DNAH6 DNAH7 DNAH8 DNAH9 GADD45A LCN1 MUC5B NOS2 P2RY2 PLEKHB1 RPL37A S100A12 SCNN1A SCNN1D
UGT2A1 WWC2 ZBTB14

Gene set: respiratory epithelium
Epithelium of the respiratory portion of the bronchial tree. (BRENDA Tissue and Enzyme Source Ontology, BTO_0000419)
